microRNA set: ACAUACU
Species: Mus musculus
Database: miEAA, miRBase Seed family mature

microRNAs (1):
- mmu-miR-1b-5p
